# somato-dendritic dopamine secretion

Organism: Mus musculus
Source: Gene Ontology annotations
Aspect: biological process
Evidence codes: ISO sequence orthology; ISS sequence or structural similarity

The regulated release of dopamine from the somatodendritic compartment (cell body or dendrites) of a neuron.

Genes annotated directly (1):
- Slc18a2 (solute carrier family 18 (vesicular monoamine), member 2): involved in, ISS; ISO

Identifier: GO:0099123
Synonyms: somatodendritic dopamine release; STD DA release; STD dopamine release
Parent terms: is a dopamine secretion; is a establishment of localization in cell
